Organism: Candidozyma auris
Source: Gene Ontology annotations
Aspect: biological process
Evidence codes: IEA electronic annotation

Genes annotated directly (1):
- B9J08_002649: acts upstream of or within, IEA

GO term: negative regulation of nuclear mRNA surveillance of meiosis-specific transcripts
Any process that stops, prevents or reduces the frequency, rate or extent of selective degradation of meiosis-specific nuclear transcribed transcripts during vegetative growth, by a mechanism that requires determinant of selective removal (DSR) sequences in the targeted mRNAs and involves a YTH family protein.
Identifier: GO:0120271
Synonyms: negative regulation of nuclear-transcribed mRNA catabolic process, meiosis-specific transcripts
Parent terms: is a regulation of nuclear mRNA surveillance of meiosis-specific transcripts; is a negative regulation of mRNA catabolic process
Regulates: negatively regulates nuclear mRNA surveillance of meiosis-specific transcripts
